Organism: Homo sapiens
Source: Harmonizome dataset NURSA Protein Complexes
Set type: protein complex
Association: protein-protein complex associations by identification of protein in complex recovered using IP-MS
Measurement: protein complex by immuno-precipitation followed by mass spectrometry

Genes (55):
- ACTG1 (actin gamma 1)
- ACTG2 (actin gamma 2, smooth muscle)
- ACTL6A (actin like 6A)
- ALDOA (aldolase, fructose-bisphosphate A)
- ANLN (anillin, actin binding protein)
- C4B (complement C4B (Chido/Rodgers blood group))
- CUL2 (cullin 2)
- DCD (dermcidin)
- DDX17 (DEAD-box helicase 17)
- DDX39A (DExD-box helicase 39A)
- DDX5 (DEAD-box helicase 5)
- DSP (desmoplakin)
- EIF4A2 (eukaryotic translation initiation factor 4A2)
- EIF4A3 (eukaryotic translation initiation factor 4A3)
- GTF2I (general transcription factor IIi)
- HCFC1 (host cell factor C1)
- HLTF (helicase like transcription factor)
- HNRNPK (heterogeneous nuclear ribonucleoprotein K)
- HNRNPM (heterogeneous nuclear ribonucleoprotein M)
- HNRNPU (heterogeneous nuclear ribonucleoprotein U)
- HSP90AB1 (heat shock protein 90 alpha family class B member 1)
- HSPA1B (heat shock protein family A (Hsp70) member 1B)
- HSPA5 (heat shock protein family A (Hsp70) member 5)
- HSPA6 (heat shock protein family A (Hsp70) member 6)
- HSPA8 (heat shock protein family A (Hsp70) member 8)
- KIF23 (kinesin family member 23)
- LMNA (lamin A/C)
- MAD1L1 (mitotic arrest deficient 1 like 1)
- MAPRE3 (microtubule associated protein RP/EB family member 3)
- MATR3 (matrin 3)
- MED17 (mediator complex subunit 17)
- MED24 (mediator complex subunit 24)
- PBRM1 (polybromo 1)
- PCBP2 (poly(rC) binding protein 2)
- PCBP3 (poly(rC) binding protein 3)
- PCMTD1 (protein-L-isoaspartate (D-aspartate) O-methyltransferase domain containing 1)
- POLR1C (RNA polymerase I and III subunit C)
- PRG4 (proteoglycan 4)
- RACGAP1 (Rac GTPase activating protein 1)
- RBM12 (RNA binding motif protein 12)
- RFC2 (replication factor C subunit 2)
- RFC4 (replication factor C subunit 4)
- RFC5 (replication factor C subunit 5)
- SHCBP1 (SHC binding and spindle associated 1)
- SIN3A (SIN3 transcription regulator family member A)
- SMARCB1 (SWI/SNF related BAF chromatin remodeling complex subunit B1)
- SMARCC2 (SWI/SNF related BAF chromatin remodeling complex subunit C2)
- TARDBP (TAR DNA binding protein)
- TCOF1 (treacle ribosome biogenesis factor 1)
- TOP2A (DNA topoisomerase II alpha)
- TUBA3E (tubulin alpha 3e)
- TUBB (tubulin beta class I)
- TUBB2A (tubulin beta 2A class IIa)
- TUBB4B (tubulin beta 4B class IVb)
- ZSWIM8 (zinc finger SWIM-type containing 8)

Gene set: BL2851 (MED18)
